# Srebf2 (sterol regulatory element binding factor 2)

Organism: Mus musculus
Source: DoRothEA
Confidence scale: A (highest, curated) to E (lowest, predicted from motifs or co-expression)

Confidence A, negative mode of regulation (3):
Abca1, Mttp, Lrp1

Confidence A, positive mode of regulation (12):
Pcsk9, Fdft1, Hmgcr, Pon1, Acot7, Npc1l1, Sqle, Acly, Stard4, Ldlr, Pcyt2, Insig1
